# dystonia 31

Organism: Rattus norvegicus
Source: Alliance of Genome Resources disease annotations
Evidence codes: IEA electronic annotation

A dystonia characterized by age at onset ranges from childhood to young adulthood with involuntary muscle twisting movements and postural abnormalities affecting the upper and lower limbs, neck, face, and trunk. Some patients may have orofacial dyskinesia resulting in articulation and swallowing difficulties that has material basis in homozygous or compound heterozygous mutation in the AOPEP gene on chromosome 9q22.

Associated genes (1):
- Aopep (aminopeptidase O): implicated via orthology, IEA based on AOPEP (Hsa)

Identifier: DOID:0060938
Synonyms: DYT31; Zech-Boesch syndrome
Parent terms: is a autosomal recessive disease; is a dystonia
